microRNA set: PPP1R18
Species: Homo sapiens
Database: miEAA, NPInter precursor

microRNAs (2):
- hsa-mir-24-1
- hsa-mir-98
